Organism: Homo sapiens
Source: GenCC gene-disease validity submissions

Genes (1):
- CABP2 (calcium binding protein 2): strong (autosomal recessive, Labcorp Genetics (formerly Invitae)) PMID:22981119 PMID:26226137; strong (autosomal recessive, G2P) PMID:22981119

Disease: autosomal recessive nonsyndromic hearing loss 93
Identifier: MONDO:0013963
